microRNA set: central nervous system myelin formation (GO:0032289)
Species: Rattus norvegicus
Database: miEAA, GO Annotations indirect mature

microRNAs (2):
- rno-miR-144-3p
- rno-miR-344b-1-3p
